Gene list: hypertension
Species: Homo sapiens
Database: Enrichr library OMIM Expanded
Set type: genes associated with a disease
Resource: http://www.omim.org/downloads

Genes (106):
- ADCY1 (adenylate cyclase 1)
- ADCY2 (adenylate cyclase 2)
- ADCY5 (adenylate cyclase 5)
- ADD1 (adducin 1)
- ADORA2A (adenosine A2a receptor)
- ADRB2 (adrenoceptor beta 2)
- AGT (angiotensinogen)
- AGTR1 (angiotensin II receptor type 1)
- AHR (aryl hydrocarbon receptor)
- AIP (AHR interacting HSP90 co-chaperone)
- AKAP13 (A-kinase anchoring protein 13)
- APC (APC regulator of Wnt signaling pathway)
- ARHGEF4 (Rho guanine nucleotide exchange factor 4)
- ARNT (aryl hydrocarbon receptor nuclear translocator)
- AXIN2 (axin 2)
- BMPR2 (bone morphogenetic protein receptor type 2)
- BUB1 (BUB1 mitotic checkpoint serine/threonine kinase)
- CAV1 (caveolin 1)
- CAV3 (caveolin 3)
- CCND1 (cyclin D1)
- CDK1 (cyclin dependent kinase 1)
- CDX2 (caudal type homeobox 2)
- CEBPA (CCAAT enhancer binding protein alpha)
- CGA (glycoprotein hormones, alpha polypeptide)
- CPS1 (carbamoyl-phosphate synthase 1)
- CREB1 (cAMP responsive element binding protein 1)
- CREBBP (CREB binding lysine acetyltransferase)
- CRHR1 (corticotropin releasing hormone receptor 1)
- CSNK2A1 (casein kinase 2 alpha 1)
- CSNK2A2 (casein kinase 2 alpha 2)
- CTBP1 (C-terminal binding protein 1)
- CTNNB1 (catenin beta 1)
- CXCR2 (C-X-C motif chemokine receptor 2)
- CYP11B2 (cytochrome P450 family 11 subfamily B member 2)
- CYP3A5 (cytochrome P450 family 3 subfamily A member 5)
- DRD1 (dopamine receptor D1)
- DRD2 (dopamine receptor D2)
- ECE1 (endothelin converting enzyme 1)
- EGFR (epidermal growth factor receptor)
- EP300 (EP300 lysine acetyltransferase)
- FOS (Fos proto-oncogene, AP-1 transcription factor subunit)
- FUS (FUS DNA/RNA binding protein)
- GIPC1 (GIPC PDZ domain containing family member 1)
- GNAI2 (G protein subunit alpha i2)
- GNAQ (G protein subunit alpha q)
- GNAS (GNAS complex locus)
- GNB3 (G protein subunit beta 3)
- GTF2B (general transcription factor IIB)
- HDAC2 (histone deacetylase 2)
- HMGA2 (high mobility group AT-hook 2)
- HNF1A (HNF1 homeobox A)
- HNF1B (HNF1 homeobox B)
- HNF4A (hepatocyte nuclear factor 4 alpha)
- HSD11B2 (hydroxysteroid 11-beta dehydrogenase 2)
- HSP90AA1 (heat shock protein 90 alpha family class A member 1)
- HYT1 (Hypertension, essential, susceptibility to, 1)
- HYT2 (Hypertension, essential, susceptibility to, 2)
- HYT3 (Hypertension, essential, susceptibility to, 3)
- HYT4 (Hypertension, essential, susceptibility to, 4)
- HYT5 (Hypertension, essential, susceptibility to, 5)
- HYT6 (Hypertension, essential, susceptibility to, 6)
- HYT7 (Hypertension, essential, susceptibility to, 7)
- HYT8 (hypertension, essential, susceptibility to, 8)
- IGF1R (insulin like growth factor 1 receptor)
- IQGAP1 (IQ motif containing GTPase activating protein 1)
- JAK1 (Janus kinase 1)
- JAK2 (Janus kinase 2)
- KCNMB1 (potassium calcium-activated channel subfamily M regulatory beta subunit 1)
- KPNA2 (karyopherin subunit alpha 2)
- LHB (luteinizing hormone subunit beta)
- LHCGR (luteinizing hormone/choriogonadotropin receptor)
- MEN1 (menin 1)
- NCOR2 (nuclear receptor corepressor 2)
- NFKB1 (nuclear factor kappa B subunit 1)
- NHERF1 (NHERF family PDZ scaffold protein 1)
- NOS2 (nitric oxide synthase 2)
- NOS3 (nitric oxide synthase 3)
- NPR3 (natriuretic peptide receptor 3)
- NR2F1 (nuclear receptor subfamily 2 group F member 1)
- NR3C2 (nuclear receptor subfamily 3 group C member 2)
- OPRD1 (opioid receptor delta 1)
- PDE3A (phosphodiesterase 3A)
- PIK3R1 (phosphoinositide-3-kinase regulatory subunit 1)
- PLAG1 (PLAG1 zinc finger)
- PNMT (phenylethanolamine N-methyltransferase)
- POU2F1 (POU class 2 homeobox 1)
- PPARA (peroxisome proliferator activated receptor alpha)
- PPP2CA (protein phosphatase 2 catalytic subunit alpha)
- PRKACA (protein kinase cAMP-activated catalytic subunit alpha)
- PTGIR (prostaglandin I2 receptor)
- PTGIS (prostaglandin I2 synthase)
- PTK2 (protein tyrosine kinase 2)
- PTPN13 (protein tyrosine phosphatase non-receptor type 13)
- PTPRK (protein tyrosine phosphatase receptor type K)
- PTPRU (protein tyrosine phosphatase receptor type U)
- RELA (RELA proto-oncogene, NF-kB subunit)
- RETN (resistin)
- RFH1 (Renal failure, progressive, with hypertension)
- RGS18 (regulator of G protein signaling 18)
- SMAD1 (SMAD family member 1)
- STAT3 (signal transducer and activator of transcription 3)
- TFAP2A (transcription factor AP-2 alpha)
- THRA (thyroid hormone receptor alpha)
- TSHB (thyroid stimulating hormone subunit beta)
- TSHR (thyroid stimulating hormone receptor)
- VIPR1 (vasoactive intestinal peptide receptor 1)
